Organism: Homo sapiens
Source: Harmonizome dataset GO Biological Process Annotations 2023
Set type: biological process
Association: gene-biological process associations from curated gene annotations
Measurement: association by literature curation

Genes (71):
ZFAND1, ADAM8, TNF, CEP131, TREM2, TMED10, ERGIC3, ATP13A2, PLK3, RIPOR1, EZR, ABCG1, PPIA, ARF6, MYOM1, FGB, TGFB2, ANKRD1, IL1A, SYTL4, BCAS3, CHP1, VPS28, TTN, MYO18A,
PRR5L, KIF20B, UNC13B, ICE1, IER3IP1, PDCD10, FGA, FRMD4A, CNST, CLN3, ARHGEF5, CD2AP, ACSL3, ATP2C1, ANG, MYH10, CD33, APBB3, TPR, DNM1L, PPID, EXPH5, IGF1, CEP290, MBD1,
INS, TGFB1, FGG, OAZ1, B3GAT3, GOLPH3L, VAMP2, ACHE, ADAM9, RUFY3, TENM1, RACK1, APBB1, TGFB3, RAB29, PCNT, BMP6, GOLPH3, PLA2G1B, OAZ2, EXOC7

Gene list: positive regulation of protein transport
Any process that activates or increases the frequency, rate or extent of the directed movement of a protein into, out of or within a cell, or between cells, by means of some agent such as a transporter or pore. (Gene Ontology, GO_0051222)
Link: http://amigo.geneontology.org/amigo/term/GO_0051222
